calmodulin-dependent protein phosphatase activity
Caenorhabditis elegans, Gene Ontology annotations

Catalysis of the reaction: protein serine/threonine phosphate + H2O = protein serine/threonine + phosphate, dependent on the presence of calcium-bound calmodulin.

Identifier: GO:0033192
Synonyms: calcium- and calmodulin-dependent protein phosphatase activity; calcium/calmodulin-dependent protein phosphatase activity
Parent terms: is a calcium-dependent protein serine/threonine phosphatase activity
Aspect: molecular function
Evidence codes: IBA biological aspect of ancestor; IDA direct assay; IEA electronic annotation

Genes annotated directly (2):
- tax-6 (Serine/threonine-protein phosphatase 2B catalytic subunit): enables, IDA (has input daf-16) PMID:23805378; IEA; IBA
- fem-2 (Protein phosphatase fem-2): enables, IDA PMID:11559703

Complexes and other annotated entities (1):
- Fem-2 phosphatase complex: enables, IDA PMID:8824590
